gingival fibromatosis
Drosophila melanogaster, Alliance of Genome Resources disease annotations

A gingival overgrowth characterized by benign, slowly progressive, nonhemorrhagic, fibrous enlargement of the oral masticatory mucosa.

Identifier: DOID:0060466
Synonyms: fibromatosis gingivae; gingival fibromatoses; hereditary gingival fibromatosis; hereditary gingival hyperplasia
Parent terms: is a gingival overgrowth; is a Mouth Abnormalities
Child terms with annotated genes: gingival fibromatosis 1 (1)
Evidence codes: IEA electronic annotation

Associated genes (1):
- Sos (Son of sevenless): implicated via orthology, IEA based on SOS1 (Hsa)
